Organism: Macaca mulatta
Source: Gene Ontology annotations
Aspect: molecular function
Evidence codes: IBA biological aspect of ancestor; IEA electronic annotation

Genes annotated directly (1):
- BLVRB (biliverdin reductase B): enables, IBA; IEA

GO term: riboflavin reductase (NADPH) activity
Catalysis of the reaction: reduced riboflavin + NADP+ = riboflavin + NADPH + 2 H+.
Identifier: GO:0042602
Synonyms: NADPH-riboflavin oxidoreductase activity
Parent terms: is a riboflavin reductase [NAD(P)H] activity
